# long QT syndrome 9

Organism: Xenopus laevis
Source: Alliance of Genome Resources disease annotations
Evidence codes: IEA electronic annotation

A long QT syndrome that has material basis in mutation of the CAV3 gene on chromosome 3p25.3.

Associated genes (3):
- cav3.2.L (caveolin 3, gene 2 L homeolog): implicated via orthology, IEA based on CAV3 (Hsa)
- cav3.2.S (caveolin 3, gene 2 S homeolog): implicated via orthology, IEA based on CAV3 (Hsa)
- cav3.L (caveolin 3, gene 1 L homeolog): implicated via orthology, IEA based on CAV3 (Hsa)

Identifier: DOID:0110650
Synonyms: Long Qt Syndrome 2-9; LQT9
Parent terms: is a autosomal dominant disease; is a digenic disease; is a long QT syndrome
